# positive regulation of ubiquitin-protein transferase activity (GO:0051443)

Organism: Homo sapiens
Source: miEAA, GO Annotations indirect mature

microRNAs (442):
hsa-miR-548w, hsa-miR-569, hsa-let-7a-5p, hsa-miR-379-3p, hsa-miR-548ar-5p, hsa-miR-3529-3p, hsa-miR-1322, hsa-miR-15a-5p, hsa-miR-19b-3p, hsa-miR-4267, hsa-miR-107, hsa-let-7g-5p, hsa-miR-590-3p, hsa-miR-4786-5p, hsa-miR-5698, hsa-miR-6827-5p, hsa-miR-185-5p, hsa-miR-4736, hsa-miR-128-1-5p, hsa-miR-361-3p, hsa-miR-877-3p, hsa-miR-4690-3p, hsa-miR-181b-5p, hsa-miR-183-5p, hsa-miR-3122,
hsa-miR-4781-5p, hsa-miR-4464, hsa-miR-363-3p, hsa-miR-4768-3p, hsa-miR-30c-2-3p, hsa-miR-8485, hsa-miR-196a-5p, hsa-miR-130b-5p, hsa-miR-6847-5p, hsa-miR-548as-5p, hsa-miR-4447, hsa-miR-2052, hsa-miR-454-3p, hsa-miR-760, hsa-miR-455-3p, hsa-miR-4727-3p, hsa-miR-3665, hsa-miR-6770-5p, hsa-miR-2276-3p, hsa-miR-19a-3p, hsa-miR-3192-5p, hsa-miR-625-5p, hsa-miR-4525, hsa-miR-548bb-5p, hsa-miR-588,
hsa-miR-874-5p, hsa-miR-18a-5p, hsa-miR-1910-3p, hsa-miR-6879-5p, hsa-miR-6808-5p, hsa-miR-2053, hsa-miR-20b-5p, hsa-miR-300, hsa-miR-222-3p, hsa-miR-15a-3p, hsa-miR-96-5p, hsa-miR-128-3p, hsa-miR-25-5p, hsa-miR-3149, hsa-miR-6878-5p, hsa-miR-152-3p, hsa-miR-605-3p, hsa-miR-18a-3p, hsa-miR-548c-5p, hsa-miR-3137, hsa-miR-1207-5p, hsa-miR-495-3p, hsa-miR-372-5p, hsa-miR-4782-5p, hsa-miR-30e-5p,
hsa-miR-4708-3p, hsa-miR-3943, hsa-miR-1255a, hsa-miR-3120-3p, hsa-miR-1233-3p, hsa-miR-6821-3p, hsa-miR-5187-5p, hsa-miR-3663-5p, hsa-miR-200c-3p, hsa-miR-548bb-3p, hsa-miR-1299, hsa-miR-16-2-3p, hsa-miR-384, hsa-miR-203a-3p, hsa-miR-186-5p, hsa-miR-892b, hsa-miR-579-3p, hsa-miR-4693-3p, hsa-miR-770-5p, hsa-miR-361-5p, hsa-miR-7852-3p, hsa-miR-3646, hsa-miR-4691-5p, hsa-miR-4302, hsa-miR-3658,
hsa-miR-5680, hsa-miR-664b-3p, hsa-miR-22-3p, hsa-miR-4784, hsa-miR-4709-5p, hsa-miR-584-3p, hsa-miR-4644, hsa-miR-200b-3p, hsa-miR-320a-3p, hsa-miR-215-5p, hsa-miR-423-5p, hsa-miR-129-1-3p, hsa-miR-548o-5p, hsa-miR-5009-3p, hsa-miR-32-5p, hsa-miR-4694-3p, hsa-miR-5685, hsa-miR-324-5p, hsa-miR-4298, hsa-miR-6749-3p, hsa-miR-580-5p, hsa-let-7e-5p, hsa-miR-3664-3p, hsa-miR-191-5p, hsa-miR-129-2-3p,
hsa-miR-30c-5p, hsa-miR-5093, hsa-miR-4328, hsa-miR-4696, hsa-miR-367-3p, hsa-miR-513a-3p, hsa-miR-223-5p, hsa-miR-296-5p, hsa-miR-1270, hsa-miR-195-3p, hsa-miR-210-3p, hsa-let-7d-5p, hsa-miR-3714, hsa-miR-548ai, hsa-miR-6843-3p, hsa-miR-4284, hsa-miR-6731-5p, hsa-miR-6831-3p, hsa-miR-301b-3p, hsa-miR-4723-5p, hsa-miR-380-3p, hsa-miR-548ba, hsa-miR-6788-5p, hsa-miR-320c, hsa-miR-483-3p,
hsa-miR-4695-5p, hsa-miR-7107-5p, hsa-miR-381-3p, hsa-miR-197-3p, hsa-miR-548ac, hsa-miR-192-5p, hsa-miR-1303, hsa-miR-375-3p, hsa-miR-4533, hsa-miR-4470, hsa-miR-5010-5p, hsa-miR-493-3p, hsa-miR-9-5p, hsa-miR-3672, hsa-miR-4425, hsa-miR-484, hsa-miR-6775-5p, hsa-miR-3686, hsa-miR-548ag, hsa-miR-516b-3p, hsa-miR-513c-3p, hsa-miR-3919, hsa-miR-5193, hsa-miR-5197-5p, hsa-miR-30b-5p,
hsa-miR-34a-5p, hsa-miR-2114-5p, hsa-miR-30a-5p, hsa-miR-6848-3p, hsa-miR-548ap-5p, hsa-miR-6501-3p, hsa-miR-5100, hsa-let-7b-5p, hsa-miR-6792-3p, hsa-miR-27a-3p, hsa-miR-100-5p, hsa-miR-93-5p, hsa-miR-6864-3p, hsa-miR-103a-3p, hsa-miR-224-3p, hsa-miR-219a-5p, hsa-miR-31-5p, hsa-miR-6729-3p, hsa-miR-8085, hsa-miR-4689, hsa-miR-6083, hsa-miR-3934-5p, hsa-miR-1296-3p, hsa-miR-6778-5p, hsa-miR-4295,
hsa-miR-548ab, hsa-miR-544a, hsa-miR-5588-3p, hsa-miR-7111-5p, hsa-miR-6870-5p, hsa-miR-548c-3p, hsa-miR-548b-5p, hsa-miR-5011-5p, hsa-miR-4268, hsa-miR-548au-5p, hsa-miR-26b-5p, hsa-miR-148b-3p, hsa-miR-4722-5p, hsa-miR-522-3p, hsa-miR-1185-5p, hsa-miR-181d-5p, hsa-miR-586, hsa-miR-1234-3p, hsa-miR-539-5p, hsa-miR-548d-3p, hsa-miR-660-3p, hsa-miR-548h-5p, hsa-miR-486-3p, hsa-miR-4639-5p, hsa-miR-5090,
hsa-miR-570-5p, hsa-miR-6871-5p, hsa-miR-4794, hsa-miR-1224-3p, hsa-miR-873-5p, hsa-miR-593-5p, hsa-miR-3606-3p, hsa-miR-5192, hsa-miR-3916, hsa-miR-130a-3p, hsa-miR-6834-5p, hsa-miR-3910, hsa-miR-548ae-5p, hsa-miR-3942-3p, hsa-miR-335-5p, hsa-miR-516a-3p, hsa-miR-6128, hsa-miR-373-5p, hsa-miR-3152-3p, hsa-miR-221-3p, hsa-miR-548aq-5p, hsa-miR-6778-3p, hsa-miR-1228-3p, hsa-miR-4472, hsa-miR-764,
hsa-miR-874-3p, hsa-miR-20a-5p, hsa-miR-877-5p, hsa-miR-548e-5p, hsa-miR-182-3p, hsa-miR-491-3p, hsa-miR-6742-5p, hsa-miR-3605-5p, hsa-miR-194-5p, hsa-miR-548am-5p, hsa-miR-6870-3p, hsa-miR-511-3p, hsa-miR-155-3p, hsa-miR-5047, hsa-miR-769-5p, hsa-miR-4252, hsa-miR-378a-5p, hsa-miR-6893-5p, hsa-miR-199a-5p, hsa-miR-5703, hsa-miR-640, hsa-miR-548ak, hsa-miR-16-1-3p, hsa-miR-4320, hsa-miR-3942-5p,
hsa-miR-505-5p, hsa-miR-548z, hsa-miR-620, hsa-miR-6793-3p, hsa-miR-4434, hsa-miR-494-3p, hsa-miR-30d-5p, hsa-miR-665, hsa-miR-491-5p, hsa-miR-98-5p, hsa-miR-6858-5p, hsa-miR-2392, hsa-miR-548j-5p, hsa-miR-302b-3p, hsa-miR-4632-5p, hsa-miR-376c-3p, hsa-miR-3675-3p, hsa-miR-6823-5p, hsa-miR-548i, hsa-miR-299-5p, hsa-miR-125a-3p, hsa-miR-16-5p, hsa-miR-1237-3p, hsa-miR-324-3p, hsa-miR-4763-3p,
hsa-miR-338-5p, hsa-miR-4495, hsa-miR-616-5p, hsa-miR-664a-5p, hsa-miR-4748, hsa-miR-155-5p, hsa-miR-371a-5p, hsa-miR-423-3p, hsa-miR-6735-5p, hsa-miR-3150b-3p, hsa-miR-181c-5p, hsa-miR-3926, hsa-miR-510-3p, hsa-miR-3616-3p, hsa-miR-875-3p, hsa-miR-25-3p, hsa-miR-548n, hsa-miR-942-3p, hsa-miR-3622b-5p, hsa-miR-106b-5p, hsa-miR-769-3p, hsa-miR-5580-3p, hsa-miR-6849-3p, hsa-miR-4779, hsa-miR-181a-5p,
hsa-miR-744-5p, hsa-miR-302a-5p, hsa-miR-3679-5p, hsa-miR-559, hsa-miR-1277-5p, hsa-miR-3202, hsa-miR-6511a-5p, hsa-miR-330-3p, hsa-miR-548s, hsa-miR-615-3p, hsa-miR-708-5p, hsa-miR-21-5p, hsa-miR-4701-5p, hsa-miR-223-3p, hsa-miR-548h-3p, hsa-miR-1301-3p, hsa-miR-4433a-3p, hsa-miR-497-3p, hsa-miR-3913-5p, hsa-miR-6510-5p, hsa-miR-4700-5p, hsa-miR-331-3p, hsa-miR-92a-3p, hsa-miR-509-3-5p, hsa-miR-6736-3p,
hsa-miR-3151-5p, hsa-miR-92a-1-5p, hsa-miR-6790-3p, hsa-miR-5694, hsa-miR-4306, hsa-miR-4277, hsa-miR-411-3p, hsa-miR-302a-3p, hsa-miR-20b-3p, hsa-miR-548d-5p, hsa-miR-548ay-5p, hsa-miR-149-5p, hsa-miR-4666a-3p, hsa-miR-1255b-5p, hsa-miR-4665-5p, hsa-miR-3190-5p, hsa-miR-298, hsa-miR-24-3p, hsa-miR-8057, hsa-miR-656-3p, hsa-miR-5706, hsa-miR-5189-3p, hsa-miR-3125, hsa-miR-548t-5p, hsa-miR-6796-5p,
hsa-miR-101-3p, hsa-miR-4660, hsa-miR-4733-5p, hsa-miR-1233-5p, hsa-miR-548y, hsa-miR-487b-3p, hsa-miR-371b-5p, hsa-miR-1827, hsa-miR-6859-5p, hsa-miR-1226-5p, hsa-miR-6734-5p, hsa-miR-17-5p, hsa-miR-5000-5p, hsa-miR-1250-5p, hsa-miR-6835-3p, hsa-miR-7162-5p, hsa-miR-7843-5p, hsa-miR-4257, hsa-miR-122-5p, hsa-miR-548ad-5p, hsa-miR-3666, hsa-miR-503-5p, hsa-miR-328-3p, hsa-miR-125a-5p, hsa-miR-548az-5p,
hsa-miR-6721-5p, hsa-miR-1-3p, hsa-miR-27b-3p, hsa-miR-452-5p, hsa-miR-4516, hsa-miR-4753-3p, hsa-miR-200c-5p, hsa-miR-153-5p, hsa-miR-30c-1-3p, hsa-miR-657, hsa-miR-516b-5p, hsa-miR-7977, hsa-miR-99b-5p, hsa-miR-296-3p, hsa-miR-140-5p, hsa-miR-10b-3p, hsa-miR-624-3p, hsa-miR-148a-3p, hsa-miR-2113, hsa-miR-4436b-3p, hsa-miR-130b-3p, hsa-miR-940, hsa-miR-199b-5p, hsa-miR-182-5p, hsa-miR-218-5p,
hsa-miR-1275, hsa-miR-6747-3p, hsa-miR-1302, hsa-miR-519d-3p, hsa-miR-4698, hsa-miR-144-3p, hsa-miR-7150, hsa-miR-106b-3p, hsa-miR-4531, hsa-miR-33a-5p, hsa-miR-190a-3p, hsa-miR-548a-5p, hsa-miR-574-3p, hsa-miR-3614-5p, hsa-miR-301a-3p, hsa-miR-124-3p, hsa-miR-4703-5p
